autosomal dominant hyaline body myopathy
Homo sapiens, Rat Genome Database disease ontology annotations

A hyaline body myopathy that has material basis in heterozygous mutation in MYH7 on 14q11.2.

Identifier: DOID:0111269
Synonyms: autosomal dominant myosin storage congenital myopathy 7A; CMYO7A; CMYP7A; congenital myopathy 7A; MSMA; myopathy with lysis of type I myofibrils
Parent terms: is a autosomal dominant disease; is a scapuloperoneal myopathy; is a hyaline body myopathy
Evidence codes: IAGP association of genotype and phenotype

Genes annotated directly (4):
- LOC126861897: IAGP from ClinVar PMID:25741868
- MHRT (myosin heavy chain associated RNA transcript): IAGP from ClinVar PMID:25741868
- MIR208B (microRNA 208b): IAGP from ClinVar PMID:25741868
- MYH7 (myosin heavy chain 7): IAGP from ClinVar; IAGP from OMIM; IAGP from ClinVar PMID:10563488; 29 more
